Organism: Homo sapiens
Source: KEA3, Cheng.PPI library
Content: binding partners compiled by Cheng and colleagues

Interacting proteins (18):
HDAC1 SDCBP USP10 GABARAPL1 MAP1LC3B CDC37 GABARAPL2 SYNGAP1 GABARAP PRKAG1 OCLN PPP1CA ATG4B PRKAB2 MAP1LC3C RB1CC1 G3BP1 ATG13

Kinase: ULK1 (unc-51 like autophagy activating kinase 1)
